# LP-44

Organism: Homo sapiens
Source: Probes & Drugs

Targets (10):
- ADRA2A (adrenoceptor alpha 2A): cellular pActivity 6.63
- ADRB2 (adrenoceptor beta 2): cellular pActivity 5.58
- DRD2 (dopamine receptor D2): agonist; biochemical pActivity 8.14
- GPR65 (G protein-coupled receptor 65): cellular pActivity 5.4
- HTR1A (5-hydroxytryptamine receptor 1A): agonist; biochemical pActivity 7.28; cellular pActivity 7.28
- HTR2A (5-hydroxytryptamine receptor 2A): agonist; biochemical pActivity 6.49
- HTR7 (5-hydroxytryptamine receptor 7): agonist; biochemical pActivity 9.66; cellular pActivity 9.66
- KMT2A (lysine methyltransferase 2A): biochemical pActivity 4.4
- MEN1 (menin 1): biochemical pActivity 4.4
- MTOR (mechanistic target of rapamycin kinase): cellular pActivity 4.88
